Organism: Rattus norvegicus
Source: Rat Genome Database disease ontology annotations
Evidence codes: ISO sequence orthology

Genes annotated directly (1):
- Ror2 (receptor tyrosine kinase-like orphan receptor 2): ISO from ClinVar PMID:24932600

Further genes annotated to more specific terms (2):
Nog, Gdf5

Disease: Distal Symphalangism
Identifier: DOID:9001951
Parent terms: is a ankylosis; is a Congenital Foot Deformities; is a Congenital Hand Deformities
Child terms with annotated genes: multiple synostoses syndrome 1 (2)
